Organism: Homo sapiens
Source: Gene Ontology annotations
Aspect: biological process
Evidence codes: ISS sequence or structural similarity

Genes annotated directly (1):
- ANK2 (ankyrin 2): involved in, ISS

Further genes annotated to more specific terms (13):
- GJC1 (gap junction protein gamma 1)
- GJA5 (gap junction protein alpha 5)
- SCN3B (sodium voltage-gated channel beta subunit 3)
- KCNQ1 (potassium voltage-gated channel subfamily Q member 1)
- KCNE5 (potassium voltage-gated channel subfamily E regulatory subunit 5)
- SCN5A (sodium voltage-gated channel alpha subunit 5)
- CACNA1C (calcium voltage-gated channel subunit alpha1 C)
- GJA1 (gap junction protein alpha 1)
- KCNN2 (potassium calcium-activated channel subfamily N member 2)
- CACNB2 (calcium voltage-gated channel auxiliary subunit beta 2)
- KCNA5 (potassium voltage-gated channel subfamily A member 5)
- KCNJ5 (potassium inwardly rectifying channel subfamily J member 5)
- KCNJ3 (potassium inwardly rectifying channel subfamily J member 3)

GO term: atrial cardiac muscle cell to AV node cell communication
The process that mediates interactions between an atrial cardiomyocyte and its surroundings that contributes to the process of the atrial cardiomyocyte communicating with an AV node cell in cardiac conduction. Encompasses interactions such as signaling or attachment between one cell and another cell, between a cell and an extracellular matrix, or between a cell and any other aspect of its environment.
Identifier: GO:0086066
Synonyms: atrial cardiomyocyte to atrioventricular node cell communication; atrial cardiomyocyte to AV node cell communication
Parent terms: is a cell communication involved in cardiac conduction
Child terms with annotated genes: atrial cardiac muscle cell to AV node cell signaling (13); atrial cardiac muscle cell to AV node cell communication by electrical coupling (1)
